LIMA1 (Homo sapiens): relations recorded in MSigDB transcription factor motif sets

LIMA1 has its expression controlled by MYOD1; PITX2; SP1; TAL1; TCF3; TCF4; YY1; ZEB1.